GO term: tripeptide transmembrane transporter activity
Species: Homo sapiens
Database: Gene Ontology annotations
Description: Enables the transfer of a tripeptide, a compound containing three amino acids linked together by peptide bonds, from one side of a membrane to the other.
Identifier: GO:0042937
Parent terms: is a oligopeptide transmembrane transporter activity
Child terms with annotated genes: glutathione transmembrane transporter activity (7)
Aspect: molecular function
Evidence codes: IDA direct assay; ISS sequence or structural similarity

Genes annotated directly (2):
- SLC15A1 (solute carrier family 15 member 1): enables, IDA PMID:9835627; ISS
- SLC15A2 (solute carrier family 15 member 2): enables, ISS

Further genes annotated to more specific terms (7):
- ABCC1 (ATP binding cassette subfamily C member 1 (ABCC1 blood group))
- ABCC4 (ATP binding cassette subfamily C member 4 (PEL blood group))
- ABCC5 (ATP binding cassette subfamily C member 5)
- GJA1 (gap junction protein alpha 1)
- SLC13A3 (solute carrier family 13 member 3)
- SLC25A39 (solute carrier family 25 member 39)
- SLC25A40 (solute carrier family 25 member 40)
